# negative regulation of protein binding (GO:0032091)

Organism: Homo sapiens
Source: miEAA, GO Annotations indirect mature

microRNAs (1159):
hsa-miR-520c-3p, hsa-miR-6740-5p, hsa-miR-6814-5p, hsa-miR-4454, hsa-miR-4791, hsa-miR-148b-3p, hsa-miR-3201, hsa-miR-4782-5p, hsa-miR-6765-3p, hsa-miR-4691-5p, hsa-miR-3688-5p, hsa-miR-152-3p, hsa-miR-4648, hsa-miR-665, hsa-miR-3691-3p, hsa-miR-1246, hsa-miR-4715-3p, hsa-miR-6864-5p, hsa-miR-299-5p, hsa-miR-646, hsa-miR-5697, hsa-miR-937-5p, hsa-miR-302d-3p, hsa-miR-3663-5p, hsa-miR-4716-5p,
hsa-miR-4797-5p, hsa-miR-6787-3p, hsa-miR-503-5p, hsa-miR-3714, hsa-miR-4677-3p, hsa-miR-1237-3p, hsa-miR-615-5p, hsa-miR-558, hsa-miR-324-3p, hsa-miR-6804-3p, hsa-miR-513b-5p, hsa-miR-3941, hsa-miR-1307-3p, hsa-miR-6841-5p, hsa-miR-1273h-5p, hsa-miR-556-5p, hsa-miR-28-5p, hsa-miR-6833-5p, hsa-miR-585-5p, hsa-miR-548g-5p, hsa-miR-6887-3p, hsa-miR-122-5p, hsa-miR-6792-3p, hsa-miR-6821-3p, hsa-miR-425-3p,
hsa-miR-4757-3p, hsa-miR-5186, hsa-miR-7844-5p, hsa-miR-4665-5p, hsa-miR-379-5p, hsa-miR-6745, hsa-miR-6771-5p, hsa-miR-98-3p, hsa-miR-6858-3p, hsa-miR-497-3p, hsa-miR-3194-5p, hsa-miR-1286, hsa-miR-5011-5p, hsa-miR-1915-3p, hsa-miR-5705, hsa-miR-6793-3p, hsa-miR-2682-3p, hsa-miR-6824-3p, hsa-miR-3177-5p, hsa-miR-6764-5p, hsa-miR-487b-5p, hsa-miR-148a-3p, hsa-miR-1260b, hsa-miR-362-3p, hsa-miR-6847-3p,
hsa-miR-3664-3p, hsa-miR-4284, hsa-miR-3674, hsa-miR-5681a, hsa-miR-3202, hsa-miR-3196, hsa-miR-648, hsa-miR-1255b-5p, hsa-miR-4325, hsa-miR-6740-3p, hsa-miR-6780b-5p, hsa-miR-4258, hsa-miR-7106-5p, hsa-miR-1237-5p, hsa-miR-4803, hsa-miR-3529-3p, hsa-miR-484, hsa-miR-125b-5p, hsa-miR-5004-5p, hsa-miR-6819-5p, hsa-miR-3924, hsa-miR-3187-3p, hsa-miR-6871-5p, hsa-miR-575, hsa-miR-518c-5p,
hsa-miR-5703, hsa-miR-223-3p, hsa-miR-583, hsa-miR-182-5p, hsa-miR-644a, hsa-miR-3163, hsa-miR-296-3p, hsa-miR-93-3p, hsa-miR-5004-3p, hsa-miR-218-5p, hsa-let-7b-5p, hsa-miR-198, hsa-miR-518d-5p, hsa-miR-493-5p, hsa-miR-3663-3p, hsa-miR-3180-5p, hsa-miR-363-3p, hsa-miR-671-5p, hsa-miR-133a-3p, hsa-miR-542-3p, hsa-miR-126-5p, hsa-miR-33a-3p, hsa-miR-383-3p, hsa-miR-29c-5p, hsa-miR-27b-3p,
hsa-miR-1827, hsa-miR-126-3p, hsa-miR-504-3p, hsa-miR-6895-3p, hsa-miR-526b-3p, hsa-miR-106b-5p, hsa-miR-23a-5p, hsa-miR-766-5p, hsa-miR-5088-3p, hsa-miR-485-5p, hsa-miR-511-3p, hsa-miR-194-3p, hsa-miR-3609, hsa-miR-4277, hsa-miR-181d-5p, hsa-miR-3065-3p, hsa-miR-6513-5p, hsa-miR-136-3p, hsa-miR-499a-5p, hsa-miR-873-3p, hsa-miR-615-3p, hsa-miR-30d-5p, hsa-miR-451a, hsa-miR-16-5p, hsa-miR-93-5p,
hsa-miR-6794-5p, hsa-miR-486-3p, hsa-miR-513a-3p, hsa-miR-6805-5p, hsa-miR-4784, hsa-miR-6768-3p, hsa-miR-6816-5p, hsa-miR-188-3p, hsa-miR-224-5p, hsa-miR-4769-5p, hsa-miR-342-3p, hsa-miR-335-5p, hsa-miR-6507-3p, hsa-miR-6791-3p, hsa-miR-188-5p, hsa-miR-205-5p, hsa-miR-4638-3p, hsa-miR-7704, hsa-miR-4681, hsa-miR-5093, hsa-miR-519a-3p, hsa-miR-519a-5p, hsa-miR-525-3p, hsa-miR-300, hsa-miR-184,
hsa-miR-7515, hsa-miR-3157-3p, hsa-miR-6799-3p, hsa-miR-4483, hsa-miR-4726-5p, hsa-miR-6780a-5p, hsa-miR-548aj-5p, hsa-miR-7110-5p, hsa-miR-3689a-3p, hsa-miR-3681-3p, hsa-miR-10a-5p, hsa-miR-6878-5p, hsa-miR-1910-3p, hsa-miR-2277-3p, hsa-miR-642b-3p, hsa-miR-6761-5p, hsa-miR-6747-3p, hsa-miR-5008-5p, hsa-miR-1275, hsa-miR-1306-5p, hsa-miR-4668-3p, hsa-miR-5196-5p, hsa-miR-654-5p, hsa-miR-1277-5p, hsa-miR-769-5p,
hsa-miR-3122, hsa-miR-20b-5p, hsa-miR-10b-5p, hsa-miR-196a-5p, hsa-miR-200c-3p, hsa-miR-1185-2-3p, hsa-miR-4493, hsa-miR-4701-5p, hsa-miR-3616-3p, hsa-miR-4781-3p, hsa-miR-6817-3p, hsa-miR-4480, hsa-miR-4753-5p, hsa-miR-23b-3p, hsa-miR-142-3p, hsa-miR-3150b-3p, hsa-miR-7111-5p, hsa-miR-150-5p, hsa-miR-23b-5p, hsa-miR-6868-3p, hsa-miR-138-2-3p, hsa-let-7a-5p, hsa-miR-219b-3p, hsa-miR-6865-5p, hsa-miR-512-5p,
hsa-miR-196b-5p, hsa-miR-660-3p, hsa-miR-432-5p, hsa-miR-497-5p, hsa-miR-6730-5p, hsa-miR-208b-3p, hsa-miR-6778-3p, hsa-miR-4494, hsa-miR-4430, hsa-miR-876-5p, hsa-miR-200b-3p, hsa-miR-128-3p, hsa-miR-7155-3p, hsa-miR-767-5p, hsa-miR-4692, hsa-miR-939-5p, hsa-miR-4477a, hsa-miR-619-3p, hsa-miR-4458, hsa-miR-3658, hsa-miR-6870-5p, hsa-miR-770-5p, hsa-miR-1207-5p, hsa-miR-6737-5p, hsa-miR-6131,
hsa-miR-30b-3p, hsa-miR-5693, hsa-miR-4420, hsa-miR-6893-3p, hsa-miR-7974, hsa-miR-181a-5p, hsa-miR-627-3p, hsa-miR-4755-3p, hsa-miR-582-5p, hsa-miR-30c-5p, hsa-miR-4436b-3p, hsa-miR-6778-5p, hsa-miR-149-5p, hsa-miR-4633-3p, hsa-miR-129-1-3p, hsa-miR-378i, hsa-miR-639, hsa-miR-203a-3p, hsa-miR-6840-3p, hsa-miR-760, hsa-miR-6763-5p, hsa-miR-449b-3p, hsa-miR-1185-5p, hsa-miR-124-3p, hsa-miR-4506,
hsa-miR-136-5p, hsa-miR-26a-1-3p, hsa-miR-186-3p, hsa-miR-6772-5p, hsa-miR-7109-5p, hsa-miR-4505, hsa-miR-6852-5p, hsa-miR-509-3-5p, hsa-let-7b-3p, hsa-miR-3689b-3p, hsa-miR-3179, hsa-miR-6870-3p, hsa-miR-208b-5p, hsa-miR-3153, hsa-miR-373-5p, hsa-miR-1305, hsa-miR-1227-3p, hsa-miR-7-1-3p, hsa-miR-4421, hsa-miR-4676-5p, hsa-miR-3152-5p, hsa-miR-6796-5p, hsa-miR-6079, hsa-miR-9-5p, hsa-miR-130b-3p,
hsa-miR-520b-3p, hsa-miR-641, hsa-miR-2115-5p, hsa-miR-4645-3p, hsa-miR-194-5p, hsa-miR-548c-3p, hsa-miR-578, hsa-miR-411-5p, hsa-miR-1972, hsa-miR-4701-3p, hsa-miR-22-3p, hsa-miR-6883-3p, hsa-miR-7-5p, hsa-miR-4740-3p, hsa-miR-183-5p, hsa-miR-874-3p, hsa-miR-3679-5p, hsa-miR-5590-3p, hsa-miR-4435, hsa-miR-3665, hsa-miR-3681-5p, hsa-miR-1293, hsa-miR-505-3p, hsa-miR-544b, hsa-miR-6510-3p,
hsa-miR-3652, hsa-miR-548az-5p, hsa-miR-1910-5p, hsa-miR-6508-5p, hsa-miR-6132, hsa-miR-3606-3p, hsa-miR-346, hsa-miR-510-5p, hsa-miR-3689d, hsa-miR-6834-5p, hsa-miR-504-5p, hsa-miR-622, hsa-miR-1470, hsa-miR-17-5p, hsa-miR-3160-3p, hsa-miR-2116-3p, hsa-miR-4724-5p, hsa-miR-2392, hsa-miR-24-3p, hsa-miR-203a-5p, hsa-miR-3916, hsa-miR-3184-5p, hsa-miR-8085, hsa-miR-509-5p, hsa-miR-519c-5p,
hsa-miR-6514-3p, hsa-miR-18a-5p, hsa-miR-4516, hsa-miR-1468-3p, hsa-miR-6849-5p, hsa-miR-6751-5p, hsa-miR-141-5p, hsa-miR-6499-3p, hsa-miR-513a-5p, hsa-miR-302a-3p, hsa-miR-548m, hsa-miR-3173-3p, hsa-miR-34c-5p, hsa-miR-98-5p, hsa-miR-6842-5p, hsa-miR-6767-3p, hsa-miR-6887-5p, hsa-miR-6783-5p, hsa-miR-4764-3p, hsa-miR-4796-3p, hsa-miR-6802-5p, hsa-miR-522-5p, hsa-miR-5194, hsa-miR-92b-5p, hsa-miR-576-5p,
hsa-miR-664a-3p, hsa-miR-586, hsa-miR-3664-5p, hsa-miR-1197, hsa-miR-2467-5p, hsa-miR-7161-5p, hsa-miR-4726-3p, hsa-miR-548z, hsa-miR-190a-5p, hsa-miR-6738-3p, hsa-miR-4753-3p, hsa-miR-488-5p, hsa-miR-604, hsa-miR-4644, hsa-miR-450a-1-3p, hsa-miR-6165, hsa-let-7d-5p, hsa-miR-6781-3p, hsa-miR-181b-3p, hsa-miR-375-3p, hsa-miR-4270, hsa-miR-663a, hsa-miR-6758-5p, hsa-miR-4654, hsa-miR-6503-3p,
hsa-miR-7151-3p, hsa-miR-8066, hsa-miR-6074, hsa-miR-4293, hsa-miR-1180-3p, hsa-miR-4269, hsa-miR-939-3p, hsa-miR-382-5p, hsa-miR-4282, hsa-miR-603, hsa-miR-3180-3p, hsa-miR-5692c, hsa-miR-4257, hsa-miR-6736-3p, hsa-miR-127-5p, hsa-miR-151b, hsa-miR-4795-3p, hsa-miR-4491, hsa-miR-4452, hsa-miR-3927-3p, hsa-miR-5580-3p, hsa-miR-3622a-5p, hsa-miR-4536-5p, hsa-miR-4302, hsa-miR-1265,
hsa-miR-890, hsa-miR-6089, hsa-miR-550b-2-5p, hsa-miR-548t-3p, hsa-miR-6871-3p, hsa-miR-9500, hsa-miR-4487, hsa-let-7i-3p, hsa-miR-132-3p, hsa-miR-5706, hsa-miR-6772-3p, hsa-miR-6859-5p, hsa-miR-520g-3p, hsa-miR-6827-5p, hsa-miR-1252-3p, hsa-miR-513c-3p, hsa-miR-4698, hsa-miR-7113-5p, hsa-miR-548aa, hsa-miR-6506-5p, hsa-miR-877-5p, hsa-miR-4697-5p, hsa-miR-4271, hsa-miR-320a-3p, hsa-miR-708-5p,
hsa-miR-5690, hsa-miR-3150a-3p, hsa-miR-506-5p, hsa-miR-4469, hsa-miR-1-3p, hsa-miR-6754-5p, hsa-miR-6752-5p, hsa-miR-190a-3p, hsa-miR-548l, hsa-miR-506-3p, hsa-miR-4749-5p, hsa-miR-6511a-5p, hsa-miR-507, hsa-miR-6891-5p, hsa-miR-6742-3p, hsa-let-7f-5p, hsa-miR-6872-3p, hsa-miR-378d, hsa-miR-433-3p, hsa-miR-18a-3p, hsa-miR-369-3p, hsa-miR-519d-3p, hsa-miR-7113-3p, hsa-miR-1207-3p, hsa-miR-6843-3p,
hsa-miR-3662, hsa-miR-4272, hsa-miR-181c-5p, hsa-miR-548x-5p, hsa-miR-5091, hsa-miR-500b-3p, hsa-miR-499b-5p, hsa-miR-423-5p, hsa-miR-199a-5p, hsa-miR-1909-3p, hsa-miR-99b-3p, hsa-miR-4789-5p, hsa-miR-4728-3p, hsa-miR-6504-3p, hsa-miR-7977, hsa-miR-3929, hsa-miR-340-3p, hsa-miR-4436a, hsa-miR-100-5p, hsa-miR-4658, hsa-miR-3617-5p, hsa-miR-6787-5p, hsa-miR-6854-5p, hsa-miR-4640-5p, hsa-miR-4722-3p,
hsa-miR-4254, hsa-miR-3151-5p, hsa-miR-626, hsa-miR-6748-5p, hsa-miR-6873-3p, hsa-miR-3668, hsa-miR-3910, hsa-miR-378b, hsa-miR-6735-5p, hsa-miR-192-5p, hsa-miR-4764-5p, hsa-miR-4763-3p, hsa-miR-629-5p, hsa-miR-4641, hsa-miR-940, hsa-miR-4768-3p, hsa-miR-339-5p, hsa-miR-488-3p, hsa-miR-412-3p, hsa-miR-181b-2-3p, hsa-miR-1297, hsa-miR-6855-5p, hsa-miR-377-3p, hsa-miR-3660, hsa-miR-6785-5p,
hsa-miR-4645-5p, hsa-miR-657, hsa-miR-4524b-5p, hsa-miR-6876-5p, hsa-miR-6883-5p, hsa-miR-6847-5p, hsa-miR-6798-5p, hsa-miR-6864-3p, hsa-miR-515-3p, hsa-miR-1295a, hsa-miR-6732-5p, hsa-miR-3200-5p, hsa-miR-6849-3p, hsa-miR-3975, hsa-miR-933, hsa-miR-548s, hsa-miR-92b-3p, hsa-miR-103a-3p, hsa-miR-766-3p, hsa-miR-197-3p, hsa-miR-6759-5p, hsa-miR-6811-3p, hsa-miR-548d-3p, hsa-miR-6815-5p, hsa-miR-486-5p,
hsa-miR-4488, hsa-miR-6873-5p, hsa-miR-4796-5p, hsa-miR-190b-5p, hsa-miR-6837-3p, hsa-miR-4723-5p, hsa-miR-6832-5p, hsa-miR-7107-3p, hsa-miR-26a-5p, hsa-miR-4747-5p, hsa-miR-5000-3p, hsa-miR-645, hsa-miR-548ap-3p, hsa-miR-5195-3p, hsa-miR-1178-5p, hsa-miR-4463, hsa-miR-4772-3p, hsa-miR-5589-5p, hsa-miR-3190-3p, hsa-miR-6806-5p, hsa-miR-637, hsa-miR-95-3p, hsa-miR-7843-5p, hsa-miR-4731-5p, hsa-miR-4465,
hsa-miR-4643, hsa-miR-4322, hsa-miR-4718, hsa-miR-8063, hsa-miR-29b-3p, hsa-miR-6833-3p, hsa-miR-6727-3p, hsa-miR-4775, hsa-miR-4719, hsa-miR-495-5p, hsa-miR-6739-5p, hsa-miR-6876-3p, hsa-miR-499b-3p, hsa-miR-6134, hsa-miR-421, hsa-miR-7976, hsa-miR-335-3p, hsa-miR-183-3p, hsa-miR-584-5p, hsa-miR-5002-5p, hsa-miR-483-3p, hsa-miR-4651, hsa-miR-550a-3p, hsa-miR-8077, hsa-miR-495-3p,
hsa-miR-146b-3p, hsa-miR-8061, hsa-miR-650, hsa-miR-6839-5p, hsa-miR-5197-3p, hsa-miR-616-5p, hsa-miR-4524a-5p, hsa-miR-4768-5p, hsa-miR-4468, hsa-miR-511-5p, hsa-miR-423-3p, hsa-miR-3689c, hsa-miR-140-5p, hsa-miR-208a-3p, hsa-miR-302b-3p, hsa-miR-432-3p, hsa-miR-3175, hsa-miR-6783-3p, hsa-miR-19a-3p, hsa-miR-7846-3p, hsa-miR-376c-5p, hsa-miR-4527, hsa-miR-4760-5p, hsa-miR-500a-5p, hsa-miR-647,
hsa-miR-374a-5p, hsa-miR-499a-3p, hsa-miR-193a-3p, hsa-miR-29a-3p, hsa-miR-6829-3p, hsa-miR-3169, hsa-miR-4519, hsa-miR-216a-3p, hsa-miR-942-5p, hsa-miR-367-3p, hsa-miR-767-3p, hsa-miR-5193, hsa-miR-3139, hsa-miR-6880-5p, hsa-miR-7162-3p, hsa-miR-3912-3p, hsa-miR-4721, hsa-miR-365b-3p, hsa-miR-329-5p, hsa-miR-192-3p, hsa-miR-5685, hsa-miR-1908-5p, hsa-miR-5588-3p, hsa-miR-101-3p, hsa-miR-450b-5p,
hsa-miR-6838-5p, hsa-miR-519b-3p, hsa-miR-4528, hsa-miR-588, hsa-miR-135a-5p, hsa-miR-107, hsa-miR-708-3p, hsa-miR-26a-2-3p, hsa-miR-140-3p, hsa-miR-6516-5p, hsa-miR-4650-3p, hsa-miR-4673, hsa-miR-4482-5p, hsa-miR-892c-5p, hsa-miR-4298, hsa-miR-5572, hsa-miR-589-3p, hsa-miR-1229-3p, hsa-miR-5702, hsa-miR-3190-5p, hsa-miR-4320, hsa-miR-4329, hsa-miR-4310, hsa-miR-520d-3p, hsa-miR-759,
hsa-miR-4441, hsa-miR-548o-3p, hsa-miR-1343-3p, hsa-miR-4326, hsa-miR-608, hsa-miR-6856-5p, hsa-miR-409-3p, hsa-miR-589-5p, hsa-miR-6790-5p, hsa-miR-6795-5p, hsa-miR-455-3p, hsa-miR-4422, hsa-miR-3170, hsa-miR-195-5p, hsa-miR-361-5p, hsa-miR-6837-5p, hsa-miR-1243, hsa-miR-6733-5p, hsa-miR-557, hsa-miR-6827-3p, hsa-miR-378j, hsa-miR-490-3p, hsa-miR-6835-3p, hsa-miR-214-5p, hsa-miR-1255b-2-3p,
hsa-miR-4786-3p, hsa-miR-130b-5p, hsa-miR-34b-3p, hsa-miR-649, hsa-miR-296-5p, hsa-miR-3140-3p, hsa-miR-8064, hsa-miR-496, hsa-miR-4706, hsa-miR-548bb-3p, hsa-miR-548ah-5p, hsa-miR-618, hsa-miR-199b-5p, hsa-miR-372-3p, hsa-miR-3192-5p, hsa-miR-340-5p, hsa-miR-3918, hsa-miR-6858-5p, hsa-miR-892b, hsa-miR-6812-5p, hsa-miR-1914-5p, hsa-miR-1323, hsa-miR-34b-5p, hsa-miR-7153-3p, hsa-miR-5698,
hsa-miR-6885-5p, hsa-miR-6732-3p, hsa-miR-1304-5p, hsa-miR-3135b, hsa-miR-6507-5p, hsa-miR-3148, hsa-miR-155-5p, hsa-miR-518e-5p, hsa-miR-6749-5p, hsa-miR-345-5p, hsa-miR-4500, hsa-miR-4267, hsa-miR-222-3p, hsa-miR-1343-5p, hsa-miR-3907, hsa-miR-138-5p, hsa-miR-6807-5p, hsa-miR-605-5p, hsa-miR-3605-5p, hsa-miR-6851-5p, hsa-miR-8485, hsa-miR-498-5p, hsa-miR-27a-3p, hsa-miR-6775-5p, hsa-miR-4472,
hsa-miR-519c-3p, hsa-miR-2115-3p, hsa-miR-32-5p, hsa-miR-2355-5p, hsa-miR-371b-5p, hsa-miR-4455, hsa-miR-4683, hsa-miR-6836-3p, hsa-miR-1290, hsa-miR-323a-5p, hsa-miR-519e-3p, hsa-miR-4704-3p, hsa-miR-135b-3p, hsa-miR-29c-3p, hsa-miR-3649, hsa-miR-1911-3p, hsa-miR-1537-5p, hsa-miR-378f, hsa-miR-4268, hsa-miR-4632-5p, hsa-miR-4290, hsa-miR-7154-3p, hsa-miR-548u, hsa-miR-191-3p, hsa-miR-185-3p,
hsa-miR-6776-5p, hsa-miR-6748-3p, hsa-miR-129-5p, hsa-miR-4742-3p, hsa-miR-5584-5p, hsa-miR-326, hsa-miR-7160-5p, hsa-miR-7110-3p, hsa-miR-3973, hsa-miR-619-5p, hsa-miR-6083, hsa-miR-4526, hsa-miR-582-3p, hsa-miR-4662a-5p, hsa-miR-106a-5p, hsa-miR-5192, hsa-miR-548e-3p, hsa-miR-5090, hsa-miR-885-3p, hsa-miR-145-5p, hsa-miR-4716-3p, hsa-miR-1261, hsa-miR-6848-3p, hsa-miR-567, hsa-miR-363-5p,
hsa-miR-4685-5p, hsa-miR-873-5p, hsa-miR-4700-3p, hsa-miR-651-3p, hsa-miR-302c-3p, hsa-miR-221-3p, hsa-miR-1233-5p, hsa-miR-4296, hsa-miR-3937, hsa-miR-3191-5p, hsa-let-7e-5p, hsa-miR-371a-3p, hsa-miR-200c-5p, hsa-miR-4728-5p, hsa-miR-378a-5p, hsa-miR-210-3p, hsa-miR-6503-5p, hsa-miR-3120-5p, hsa-miR-4693-3p, hsa-miR-4777-5p, hsa-let-7c-5p, hsa-miR-4433a-3p, hsa-miR-512-3p, hsa-miR-5692b, hsa-miR-4531,
hsa-miR-4700-5p, hsa-miR-365a-3p, hsa-miR-1262, hsa-miR-4537, hsa-miR-3157-5p, hsa-miR-3613-3p, hsa-miR-181b-5p, hsa-miR-329-3p, hsa-miR-4793-3p, hsa-miR-6879-5p, hsa-miR-523-5p, hsa-miR-6818-5p, hsa-miR-1250-3p, hsa-miR-5586-3p, hsa-miR-574-3p, hsa-miR-4725-3p, hsa-miR-199a-3p, hsa-miR-4699-5p, hsa-miR-6756-5p, hsa-miR-208a-5p, hsa-miR-6757-5p, hsa-miR-520e-3p, hsa-miR-19b-3p, hsa-miR-4755-5p, hsa-miR-324-5p,
hsa-miR-211-3p, hsa-miR-6779-5p, hsa-miR-584-3p, hsa-miR-338-5p, hsa-miR-1255a, hsa-miR-409-5p, hsa-miR-4424, hsa-miR-1825, hsa-miR-4667-3p, hsa-miR-33b-5p, hsa-miR-6790-3p, hsa-miR-544a, hsa-miR-501-5p, hsa-miR-5191, hsa-miR-888-5p, hsa-miR-572, hsa-miR-5010-5p, hsa-miR-654-3p, hsa-miR-4306, hsa-miR-378c, hsa-miR-548aw, hsa-miR-625-5p, hsa-miR-6513-3p, hsa-miR-4291, hsa-miR-4670-3p,
hsa-miR-3926, hsa-miR-298, hsa-miR-6765-5p, hsa-miR-4774-3p, hsa-miR-370-3p, hsa-miR-4786-5p, hsa-miR-3529-5p, hsa-miR-186-5p, hsa-miR-581, hsa-miR-3680-3p, hsa-let-7g-5p, hsa-miR-6782-5p, hsa-miR-4530, hsa-miR-4682, hsa-miR-7161-3p, hsa-miR-330-3p, hsa-miR-4438, hsa-miR-4308, hsa-miR-6715b-5p, hsa-miR-6803-5p, hsa-miR-491-5p, hsa-miR-625-3p, hsa-miR-8060, hsa-miR-1238-3p, hsa-miR-4448,
hsa-miR-3125, hsa-miR-6075, hsa-miR-505-5p, hsa-miR-6076, hsa-miR-20a-5p, hsa-miR-214-3p, hsa-miR-887-5p, hsa-miR-4668-5p, hsa-miR-6764-3p, hsa-miR-656-3p, hsa-miR-4657, hsa-miR-4517, hsa-miR-6884-5p, hsa-miR-570-3p, hsa-let-7c-3p, hsa-miR-6797-3p, hsa-miR-6777-3p, hsa-miR-519b-5p, hsa-miR-33a-5p, hsa-miR-548h-3p, hsa-miR-338-3p, hsa-miR-3174, hsa-miR-4533, hsa-miR-105-5p, hsa-miR-372-5p,
hsa-miR-4649-3p, hsa-miR-154-5p, hsa-miR-4446-5p, hsa-miR-6738-5p, hsa-miR-5571-5p, hsa-miR-5089-5p, hsa-miR-4252, hsa-miR-744-5p, hsa-miR-541-3p, hsa-miR-4525, hsa-miR-4690-3p, hsa-miR-3611, hsa-miR-193b-5p, hsa-miR-328-5p, hsa-miR-4428, hsa-miR-144-3p, hsa-miR-6808-5p, hsa-miR-6516-3p, hsa-miR-3688-3p, hsa-miR-1184, hsa-miR-1976, hsa-miR-3913-5p, hsa-miR-147a, hsa-let-7a-3p, hsa-miR-378a-3p,
hsa-miR-373-3p, hsa-miR-891a-3p, hsa-miR-3176, hsa-miR-133b, hsa-miR-450a-2-3p, hsa-miR-8062, hsa-miR-144-5p, hsa-miR-1200, hsa-miR-8076, hsa-miR-6831-5p, hsa-miR-6752-3p, hsa-miR-551b-5p, hsa-miR-34a-5p, hsa-miR-548ac, hsa-miR-376a-5p, hsa-miR-6874-5p, hsa-miR-6866-3p, hsa-miR-3672, hsa-miR-1281, hsa-miR-938, hsa-miR-6825-5p, hsa-miR-1914-3p, hsa-miR-6508-3p, hsa-miR-4265, hsa-miR-5683,
hsa-miR-4476, hsa-miR-5739, hsa-miR-642a-3p, hsa-miR-1288-3p, hsa-miR-4447, hsa-miR-380-3p, hsa-miR-3180, hsa-miR-670-3p, hsa-miR-7157-5p, hsa-miR-1304-3p, hsa-miR-15a-5p, hsa-miR-6895-5p, hsa-miR-524-3p, hsa-miR-545-3p, hsa-miR-634, hsa-miR-4778-3p, hsa-miR-6722-3p, hsa-miR-99a-5p, hsa-miR-6788-5p, hsa-miR-4504, hsa-miR-5699-3p, hsa-miR-548b-3p, hsa-miR-4328, hsa-miR-422a, hsa-miR-15b-5p,
hsa-miR-149-3p, hsa-miR-526b-5p, hsa-miR-4478, hsa-miR-376b-5p, hsa-miR-6742-5p, hsa-miR-5787, hsa-miR-7154-5p, hsa-miR-4418, hsa-miR-4659a-3p, hsa-miR-5006-3p, hsa-miR-185-5p, hsa-miR-6754-3p, hsa-miR-374a-3p, hsa-miR-30c-2-3p, hsa-miR-2054, hsa-miR-146b-5p, hsa-miR-4464, hsa-miR-30c-1-3p, hsa-miR-6799-5p, hsa-miR-590-3p, hsa-miR-518f-5p, hsa-miR-371a-5p, hsa-miR-143-5p, hsa-miR-6749-3p, hsa-miR-7-2-3p,
hsa-miR-424-5p, hsa-miR-4260, hsa-miR-206, hsa-miR-95-5p, hsa-miR-1226-5p, hsa-miR-7152-5p, hsa-miR-3133, hsa-miR-6734-5p, hsa-miR-212-3p, hsa-miR-216a-5p, hsa-miR-5187-5p, hsa-miR-4434, hsa-miR-493-3p, hsa-miR-125a-5p, hsa-miR-7847-3p, hsa-miR-1226-3p, hsa-miR-520a-3p, hsa-miR-96-5p, hsa-miR-193b-3p, hsa-miR-4732-5p, hsa-miR-26b-5p, hsa-miR-601, hsa-miR-6809-3p, hsa-miR-30a-5p, hsa-miR-4733-5p,
hsa-miR-4295, hsa-miR-4717-3p, hsa-miR-30e-5p, hsa-miR-8078, hsa-miR-6753-3p, hsa-miR-137-3p, hsa-miR-92a-3p, hsa-miR-494-3p, hsa-miR-548t-5p, hsa-miR-4695-5p, hsa-miR-302f, hsa-miR-3167, hsa-miR-1228-3p, hsa-miR-150-3p, hsa-miR-3188, hsa-miR-5680, hsa-miR-425-5p, hsa-miR-6839-3p, hsa-miR-6788-3p, hsa-miR-593-3p, hsa-miR-6845-3p, hsa-miR-6501-3p, hsa-miR-5002-3p, hsa-miR-6760-5p, hsa-miR-378e,
hsa-miR-3127-5p, hsa-miR-1303, hsa-miR-6086, hsa-miR-1248, hsa-miR-3173-5p, hsa-miR-6888-3p, hsa-miR-765, hsa-miR-4680-5p, hsa-miR-4324, hsa-miR-4433a-5p, hsa-miR-6836-5p, hsa-miR-4280, hsa-miR-142-5p, hsa-miR-382-3p, hsa-miR-330-5p, hsa-miR-27a-5p, hsa-miR-4279, hsa-miR-378h, hsa-miR-4748, hsa-miR-410-3p, hsa-miR-30b-5p, hsa-miR-215-5p, hsa-miR-202-3p, hsa-miR-520c-5p, hsa-miR-8067,
hsa-miR-143-3p, hsa-miR-526a-5p, hsa-miR-877-3p, hsa-miR-7703, hsa-miR-151a-5p, hsa-miR-4722-5p, hsa-miR-6856-3p, hsa-miR-5682, hsa-miR-6803-3p, hsa-miR-6779-3p, hsa-miR-6753-5p, hsa-miR-4281, hsa-miR-6124, hsa-miR-548n, hsa-miR-6882-3p, hsa-miR-377-5p, hsa-miR-4779, hsa-miR-7156-3p, hsa-let-7f-2-3p, hsa-miR-6828-3p, hsa-miR-6893-5p, hsa-let-7i-5p, hsa-miR-25-3p, hsa-let-7f-1-3p, hsa-miR-4999-5p,
hsa-miR-4659b-3p, hsa-miR-548f-5p, hsa-miR-4451, hsa-miR-1185-1-3p, hsa-miR-6736-5p, hsa-miR-4781-5p, hsa-miR-6801-5p, hsa-miR-4770, hsa-miR-4735-5p, hsa-miR-6818-3p, hsa-miR-4773, hsa-miR-574-5p, hsa-miR-6750-3p, hsa-miR-3659, hsa-miR-6886-3p, hsa-miR-374b-5p, hsa-miR-29a-5p, hsa-miR-7851-3p, hsa-miR-6088, hsa-miR-374b-3p, hsa-miR-4514, hsa-miR-520h, hsa-miR-1302, hsa-miR-31-5p, hsa-miR-3130-5p,
hsa-miR-146a-5p, hsa-miR-4289, hsa-miR-6721-5p, hsa-miR-3943, hsa-miR-4689, hsa-miR-6766-5p, hsa-miR-6731-5p, hsa-miR-302e, hsa-miR-6500-5p
